# HMG-CoA synthase 2 deficiency

Organism: Mus musculus
Source: Rat Genome Database disease ontology annotations
Evidence codes: IAGP association of genotype and phenotype; ISO sequence orthology

An amino acid metabolic disorder that is characterized clinically by episodes of decompensation (often associated with gastroenteritis or fasting) that present with vomiting, lethargy, hepatomegaly, non ketotic hypoglycemia and, in rare cases, coma and that has material basis in mutation in the HMGCS2 gene on chromosome 1p12.

Genes annotated directly (1):
- Hmgcs2 (3-hydroxy-3-methylglutaryl-Coenzyme A synthase 2): IAGP from MouseDO; ISO from CTD; ISO from OMIM; 1 more

Identifier: DOID:0081168
Synonyms: 3-Hydroxy-3-Methylglutaryl-CoA Synthase 2 Deficiency; 3-HYDROXY-3-METHYLGLUTARYL-COA SYNTHASE DEFICIENCY; HMGCS2D; HMGCS2 Deficiency; MITOCHONDRIAL 3-HYDROXY-3-METHYLGLUTARYL-COA SYNTHASE DEFICIENCY; Mitochondrial HMG-CoA Synthase Deficiency
Parent terms: is a autosomal recessive disease; is a mitochondrial metabolism disease; is a amino acid metabolic disorder; is a hypoglycemia
